Organism: Homo sapiens
Source: Rat Genome Database disease ontology annotations
Evidence codes: IAGP association of genotype and phenotype; IEP expression pattern

Genes annotated directly (4):
- CHEK2 (checkpoint kinase 2): IAGP from ClinVar PMID:10617473; IAGP from ClinVar PMID:11719428; IAGP from ClinVar PMID:12533788; 16 more
- EFEMP2 (EGF-like fibulin extracellular matrix protein 2): disease progression, IEP PMID:27157136 | exacerbates, IEP PMID:28339091
- RB1 (RB transcriptional corepressor 1): IAGP from ClinVar PMID:10486322; IAGP from ClinVar PMID:10502774; IAGP from ClinVar PMID:25741868
- TP53 (tumor protein p53): IAGP from ClinVar PMID:10411893; IAGP from ClinVar PMID:10761705; IAGP from ClinVar PMID:11782540; 3 more

Disease: bone osteosarcoma
An osteosarcoma that is an usually aggressive malignant bone-forming mesenchymal neoplasm arising from the bone. It may arise de novo or from a pre-existing lesion of the bone. Pain and a palpable mass are the most frequent clinical sign and symptom. It may spread to other anatomic sites, particularly the lungs.
Identifier: DOID:3376
Synonyms: osteosarcoma of bone; primary osteosarcoma of bone
Parent terms: is a osteosarcoma
